Organism: Mus musculus
Source: miEAA, miRWalk GO mature

microRNAs (5):
- mmu-miR-124-3p
- mmu-miR-19b-3p
- mmu-miR-24-3p
- mmu-miR-301b-3p
- mmu-miR-9-5p

microRNA set: GO0009116 nucleoside metabolic process
